# severe combined immunodeficiency, autosomal recessive, T cell-negative, B cell-negative, NK cell-positive

Organism: Homo sapiens
Source: Rat Genome Database disease ontology annotations
Evidence codes: EXP inferred from experiment; IAGP association of genotype and phenotype; ISO sequence orthology; ISS sequence or structural similarity

A severe combined immunodeficiency characterized by being T cell-negative, B cell-negative and natural killer cell-positive and that has material basis in mutation in the RAG1 and RAG2 genes on chromosome 11p12.

Genes annotated directly (8):
- RAG1 (recombination activating 1): EXP from CTD; IAGP from ClinVar; IAGP from OMIM; 15 more
- RAG2 (recombination activating 2): EXP from CTD; IAGP from ClinVar; IAGP from OMIM; 12 more
- DCLRE1C (DNA cross-link repair 1C): ISO from OMIA PMID:17998435
- JAK3 (Janus kinase 3): IAGP from ClinVar; IAGP from ClinVar PMID:11668621; IAGP from ClinVar PMID:14615376; 3 more
- TXNDC15 (thioredoxin domain containing 15): IAGP from ClinVar PMID:25741868
- ADA (adenosine deaminase): IAGP from ClinVar PMID:1346349
- SALL4 (spalt like transcription factor 4): IAGP from ClinVar PMID:25741868
- PRKDC (protein kinase, DNA-activated, catalytic subunit): ISS from MouseDO

Identifier: DOID:0090013
Synonyms: ATYPICAL SEVERE COMBINED IMMUNODEFICIENCY DUE TO COMPLETE RAG1/2 DEFICIENCY; SCID due to complete RAG1-2 deficiency; SCID, T Cell-Negative, B Cell-Negative, NK Cell-Positive; severe combined immunodeficiency, B cell-negative; severe combined immunodeficiency disease, autosomal, T cell-negative, B cell-negative, NK cell-positive; severe combined immunodeficiency due to complete RAG1-2 deficiency
Parent terms: is a autosomal recessive disease; is a severe combined immunodeficiency
